Organism: Mus musculus
Source: Enrichr library MGI Mammalian Phenotype Level 4 2024
Set type: genes associated with a phenotype
Resource: http://www.informatics.jax.org/

Genes (25):
Usp21, Cxcr3, Runx3, Rigi, Il10, Trpm2, Il18, Kit, TNFRSF10A, Trem2, Ifit1, Il6, Irf7, Akr1b10, Lilrb4a, Myd88, Dgkz, Relb, Ifih1, Cxcl10, Elf4, Zdhhc2, Sftpa1, Icosl, Tlr3

Set: Abnormal Interferon Level MP:0008750
